# Infectious Mononucleosis

Organism: Homo sapiens
Source: DisGeNET, all sources
Class: Disease or Syndrome

Score 0.1 to 0.3 (2):
SH2D1A, PDLIM7

Score below 0.1, mostly text-mined (56):
HLA-DRB1 HLA-A IL10 RBM45 APCS BCL2 IL1A TRBV20OR9-2 RTEL1 AHSG KLK3 CD19 MS4A1 CD28 TNFRSF8 CD79A CDK2 CR2 CRP GDNF GEM GLUD1 GLUD2 GPT HLA-B
IFNG IL1B IL2RA IL6 IL16 ISG20 ITGA2B KIR3DL1 KIR3DS1 KLRD1 NCAM1 SERPINE2 PLAU PSMB9 RAG1 RAG2 CCL22 TNF BSND APOBEC3B KLRG1 ARL2BP ERVW-1 FOXP3 CD244
KRT20 ERVK-6 HAVCR2 IFNL3 MIR449A ERVK-20

UMLS: C0021345
